Organism: Mus musculus
Source: miRecords validated targets

Validated targets (1):
- Tnf (tumor necrosis factor): PMID 17911593

microRNA: miR-125b
